Organism: Methylotuvimicrobium buryatense 5GB1
Source: iModulonDB, dataset modulome
Method: independent component analysis of an RNA expression compendium
Expression variance explained: 0.36%

Member genes:
- cas2 (EQU24_RS12140): CRISPR-associated endonuclease Cas2 [Replication, recombination and repair]

iModulon: SG_1 iModulon
Category: Uncharacterized
